# PAX5 (paired box 5) (part 1 of 4)

Organism: Homo sapiens
Source: TFLink, small- and large-scale evidence

Targets (13174):
A1BG, A3GALT2, AAAS, AACS, AAGAB, AAK1, AAMDC, AAMP, AANAT, AAR2, AARS1, AARS2, AARSD1, AASDH, AASDHPPT, AASS, AATF, ABAT, ABCA1, ABCA2, ABCA3, ABCA4, ABCA5, ABCA6, ABCA7,
ABCB10, ABCB4, ABCB6, ABCB7, ABCB8, ABCB9, ABCC1, ABCC10, ABCC11, ABCC12, ABCC3, ABCC4, ABCC5, ABCD1, ABCD2, ABCD3, ABCD4, ABCE1, ABCF1, ABCF2, ABCF3, ABCG2, ABHD1, ABHD10, ABHD11,
ABHD12, ABHD12B, ABHD13, ABHD14A, ABHD14A-ACY1, ABHD14B, ABHD15, ABHD16A, ABHD17A, ABHD17B, ABHD17C, ABHD18, ABHD2, ABHD3, ABHD4, ABHD5, ABHD6, ABHD8, ABI1, ABI2, ABI3, ABITRAM, ABL1, ABL2, ABLIM1,
ABLIM2, ABLIM3, ABR, ABRACL, ABRAXAS1, ABRAXAS2, ABT1, ABTB1, ABTB2, ABTB3, ACAA1, ACAA2, ACACA, ACACB, ACAD10, ACAD11, ACAD8, ACAD9, ACADM, ACADS, ACADSB, ACADVL, ACAP1, ACAP2, ACAP3,
ACAT1, ACBD3, ACBD4, ACBD5, ACBD6, ACBD7, ACCS, ACD, ACE, ACER2, ACER3, ACHE, ACIN1, ACKR2, ACKR3, ACKR4, ACLY, ACO1, ACO2, ACOT11, ACOT12, ACOT13, ACOT2, ACOT7, ACOT8,
ACOT9, ACOX1, ACOX3, ACOXL, ACP1, ACP2, ACP5, ACP6, ACP7, ACRBP, ACSF2, ACSF3, ACSL1, ACSL3, ACSL4, ACSM3, ACSS1, ACSS2, ACTA2, ACTB, ACTC1, ACTG1, ACTL6A, ACTL6B, ACTL8,
ACTMAP, ACTN1, ACTN2, ACTN3, ACTN4, ACTR10, ACTR1A, ACTR1B, ACTR2, ACTR3, ACTR3B, ACTR3C, ACTR5, ACTR6, ACTR8, ACVR1, ACVR1B, ACVR1C, ACVR2A, ACVR2B, ACY1, ACY3, ACYP1, ACYP2, ADA,
ADA2, ADAD2, ADAM10, ADAM11, ADAM15, ADAM17, ADAM18, ADAM19, ADAM22, ADAM23, ADAM28, ADAM29, ADAM8, ADAM9, ADAMTS10, ADAMTS13, ADAMTS14, ADAMTS17, ADAMTS19, ADAMTS6, ADAMTSL4, ADAMTSL5, ADAP1, ADAP2, ADAR,
ADARB1, ADARB2, ADAT1, ADAT2, ADAT3, ADCK1, ADCK2, ADCK5, ADCY3, ADCY4, ADCY6, ADCY7, ADCY9, ADD1, ADD2, ADD3, ADGRA3, ADGRB1, ADGRB2, ADGRB3, ADGRD1, ADGRE2, ADGRE3, ADGRE5, ADGRF3,
ADGRG1, ADGRG5, ADGRG6, ADGRG7, ADGRL1, ADGRV1, ADH5, ADHFE1, ADI1, ADIPOR1, ADIPOR2, ADIRF, ADISSP, ADK, ADM, ADM5, ADNP, ADO, ADORA2A, ADORA2B, ADORA3, ADPGK, ADPRH, ADPRHL1, ADPRM,
ADPRS, ADRA1B, ADRA2A, ADRA2B, ADRA2C, ADRB1, ADRM1, ADSL, ADSS1, ADSS2, AEBP1, AEBP2, AEN, AFAP1, AFDN, AFF1, AFF2, AFF3, AFF4, AFG1L, AFG2A, AFG2B, AFG3L2, AFMID, AFTPH,
AGA, AGAP2, AGAP3, AGBL2, AGBL3, AGBL5, AGFG1, AGFG2, AGGF1, AGK, AGL, AGMAT, AGO1, AGO2, AGO3, AGO4, AGPAT1, AGPAT2, AGPAT3, AGPAT4, AGPAT5, AGPS, AGRN, AGTPBP1, AGTRAP,
AHCTF1, AHCY, AHCYL1, AHCYL2, AHDC1, AHI1, AHNAK, AHNAK2, AHR, AHRR, AHSA1, AHSA2P, AIDA, AIF1, AIF1L, AIFM1, AIFM2, AIG1, AIM2, AIMP1, AIMP2, AIP, AIPL1, AIRIM, AJM1,
AJUBA, AK2, AK3, AK4, AK5, AK6, AK7, AK9, AKAP1, AKAP10, AKAP11, AKAP12, AKAP13, AKAP17A, AKAP19, AKAP3, AKAP5, AKAP7, AKAP8, AKAP8L, AKAP9, AKIP1, AKIRIN1, AKIRIN2, AKNA,
AKR1A1, AKR1B1, AKR1B15, AKR1D1, AKR7A2, AKT1, AKT1S1, AKT2, AKT3, AKTIP, ALAD, ALAS1, ALCAM, ALDH16A1, ALDH18A1, ALDH1A2, ALDH1B1, ALDH1L1, ALDH1L2, ALDH2, ALDH3A1, ALDH3A2, ALDH3B1, ALDH3B2, ALDH4A1,
ALDH5A1, ALDH6A1, ALDH7A1, ALDH9A1, ALDOA, ALDOC, ALG1, ALG10, ALG10B, ALG11, ALG12, ALG13, ALG14, ALG2, ALG3, ALG5, ALG6, ALG8, ALG9, ALKAL1, ALKBH1, ALKBH2, ALKBH3, ALKBH4, ALKBH5,
ALKBH6, ALKBH7, ALKBH8, ALLC, ALMS1, ALOX12B, ALOX5, ALOX5AP, ALOXE3, ALPG, ALPK1, ALS2, ALS2CL, ALX3, ALYREF, AMACR, AMBRA1, AMD1, AMDHD1, AMDHD2, AMER1, AMER3, AMFR, AMIGO1, AMIGO3,
AMMECR1, AMMECR1L, AMN, AMN1, AMPD2, AMPD3, AMPH, AMZ2, ANAPC1, ANAPC10, ANAPC11, ANAPC13, ANAPC15, ANAPC16, ANAPC2, ANAPC4, ANAPC5, ANAPC7, ANG, ANGEL1, ANGEL2, ANGPTL2, ANGPTL4, ANGPTL6, ANK1,
ANK2, ANK3, ANKAR, ANKDD1A, ANKEF1, ANKFY1, ANKH, ANKHD1, ANKHD1-EIF4EBP3, ANKIB1, ANKLE1, ANKLE2, ANKMY1, ANKMY2, ANKRA2, ANKRD10, ANKRD11, ANKRD12, ANKRD13A, ANKRD13B, ANKRD13C, ANKRD13C-DT, ANKRD13D, ANKRD16, ANKRD17,
ANKRD18A, ANKRD2, ANKRD20A3P, ANKRD20A4P, ANKRD23, ANKRD24, ANKRD26, ANKRD27, ANKRD28, ANKRD29, ANKRD30B, ANKRD30BL, ANKRD31, ANKRD33B, ANKRD36, ANKRD37, ANKRD39, ANKRD40, ANKRD42, ANKRD44, ANKRD46, ANKRD49, ANKRD50, ANKRD52, ANKRD53,
ANKRD54, ANKRD6, ANKRD62, ANKRD63, ANKRD65, ANKRD7, ANKRD9, ANKS1A, ANKS3, ANKS6, ANKUB1, ANKZF1, ANLN, ANO10, ANO2, ANO5, ANO6, ANO7, ANO8, ANO9, ANP32A, ANP32B, ANP32E, ANTKMT, ANTXR2,
ANTXRL, ANXA1, ANXA11, ANXA2, ANXA2R, ANXA3, ANXA4, ANXA5, ANXA6, ANXA7, AOAH, AOC3, AOPEP, AOX1, AP1AR, AP1B1, AP1G1, AP1G2, AP1M1, AP1S1, AP1S2, AP1S3, AP2A1, AP2A2, AP2B1,
AP2M1, AP2S1, AP3B1, AP3B2, AP3D1, AP3M1, AP3M2, AP3S1, AP3S2, AP4B1, AP4E1, AP4M1, AP4S1, AP5B1, AP5M1, AP5S1, AP5Z1, APAF1, APBA1, APBA3, APBB1, APBB1IP, APBB2, APBB3, APC,
APC2, APEH, APELA, APEX1, APEX2, APH1A, APH1B, API5, APIP, APLF, APLN, APLP1, APLP2, APMAP, APOBEC3B, APOBEC3C, APOBEC3D, APOBEC3G, APOBEC3H, APOBR, APOC2, APOE, APOL1, APOL2, APOL3,
APOL6, APOLD1, APOM, APOO, APOOL, APP, APPBP2, APPL1, APPL2, APRT, APTX, AQP11, AQP5, AQP6, AQP7, AQR, ARAF, ARAP1, ARAP2, ARB2A, ARCN1, AREG, AREL1, ARF1, ARF3,
ARF4, ARF5, ARF6, ARFGAP1, ARFGAP2, ARFGAP3, ARFGEF1, ARFGEF2, ARFIP1, ARFIP2, ARFRP1, ARG2, ARGLU1, ARHGAP1, ARHGAP10, ARHGAP11A, ARHGAP11B, ARHGAP12, ARHGAP15, ARHGAP17, ARHGAP18, ARHGAP19, ARHGAP20, ARHGAP21, ARHGAP22,
ARHGAP23, ARHGAP24, ARHGAP25, ARHGAP26, ARHGAP27, ARHGAP28, ARHGAP29, ARHGAP30, ARHGAP31, ARHGAP32, ARHGAP33, ARHGAP39, ARHGAP4, ARHGAP40, ARHGAP42, ARHGAP44, ARHGAP45, ARHGAP6, ARHGAP9, ARHGDIA, ARHGDIB, ARHGEF1, ARHGEF10L, ARHGEF11, ARHGEF12,
ARHGEF16, ARHGEF17, ARHGEF18, ARHGEF19, ARHGEF2, ARHGEF25, ARHGEF3, ARHGEF33, ARHGEF37, ARHGEF39, ARHGEF4, ARHGEF40, ARHGEF6, ARHGEF7, ARHGEF9, ARID1A, ARID1B, ARID2, ARID3A, ARID3B, ARID3C, ARID4A, ARID4B, ARID5A, ARID5B,
ARIH1, ARIH2, ARIH2OS, ARK2C, ARK2N, ARL1, ARL10, ARL13B, ARL14EP, ARL14EPL, ARL15, ARL16, ARL2, ARL2-SNX15, ARL2BP, ARL3, ARL4A, ARL4C, ARL4D, ARL5A, ARL5B, ARL6, ARL6IP1, ARL6IP4, ARL6IP5,
ARL6IP6, ARL8A, ARL8B, ARLN, ARMC1, ARMC10, ARMC12, ARMC2, ARMC5, ARMC6, ARMC7, ARMC8, ARMC9, ARMCX1, ARMCX2, ARMCX3, ARMCX6, ARMH1, ARMH3, ARMH4, ARNT, ARPC1A, ARPC1B, ARPC2, ARPC3,
ARPC4, ARPC4-TTLL3, ARPC5, ARPC5L, ARPP19, ARRB1, ARRB2, ARRDC1, ARRDC2, ARRDC3, ARRDC4, ARSA, ARSB, ARSD, ARSG, ARSK, ARTN, ARV1, ARVCF, ASAH1, ASAH2B, ASAP1, ASAP2, ASAP3, ASB1,
ASB10, ASB13, ASB16, ASB18, ASB2, ASB3, ASB6, ASB7, ASB8, ASB9, ASCC1, ASCC2, ASCC3, ASCL1, ASCL2, ASDURF, ASF1A, ASF1B, ASGR1, ASH1L, ASH2L, ASIC1, ASIC3, ASL, ASMTL,
ASNS, ASNSD1, ASPDH, ASPH, ASPHD1, ASPHD2, ASPM, ASPNAT, ASPSCR1, ASRGL1, ASS1, ASTE1, ASTL, ASTN2, ASXL1, ASXL2, ASXL3, ATAD2, ATAD2B, ATAD3A, ATAD3B, ATAD5, ATAT1, ATE1, ATF1,
ATF2, ATF3, ATF4, ATF5, ATF6, ATF6B, ATF7, ATF7-NPFF, ATF7IP, ATF7IP2, ATG10, ATG101, ATG12, ATG13, ATG14, ATG16L1, ATG16L2, ATG2A, ATG3, ATG4A, ATG4B, ATG4C, ATG4D, ATG5, ATG7,
ATG9A, ATIC, ATL1, ATL2, ATL3, ATM, ATMIN, ATN1, ATOH8, ATOSA, ATOSB, ATOX1, ATP10D, ATP11A, ATP11B, ATP11C, ATP12A, ATP13A1, ATP13A2, ATP13A3, ATP13A4, ATP1A1, ATP1A3, ATP1B1, ATP1B3,
ATP23, ATP2A1, ATP2A2, ATP2A3, ATP2B1, ATP2B2, ATP2B4, ATP2C1, ATP5F1A, ATP5F1B, ATP5F1C, ATP5F1D, ATP5F1E, ATP5IF1, ATP5MC1, ATP5MC2, ATP5MC3, ATP5ME, ATP5MF, ATP5MF-PTCD1, ATP5MG, ATP5MJ, ATP5MK, ATP5PB, ATP5PD,
ATP5PF, ATP5PO, ATP6AP1, ATP6AP1L, ATP6AP2, ATP6V0A1, ATP6V0A2, ATP6V0B, ATP6V0C, ATP6V0D1, ATP6V0E1, ATP6V0E2, ATP6V1A, ATP6V1B2, ATP6V1C1, ATP6V1D, ATP6V1E1, ATP6V1E2, ATP6V1F, ATP6V1G1, ATP6V1G2, ATP6V1G2-DDX39B, ATP6V1H, ATP7A, ATP7B,
ATP8A1, ATP8B2, ATP8B3, ATP8B4, ATP9B, ATPAF1, ATPAF2, ATPSCKMT, ATR, ATRAID, ATRIP, ATRN, ATRNL1, ATRX, ATXN1, ATXN10, ATXN1L, ATXN2, ATXN2L, ATXN3, ATXN7, ATXN7L1, ATXN7L2, ATXN7L3, ATXN7L3B,
AUH, AUNIP, AUP1, AURKA, AURKAIP1, AURKB, AUTS2, AVEN, AVL9, AVPI1, AVPR1A, AVPR2, AXDND1, AXIN1, AXIN2, AXL, AZI2, AZIN1, AZIN2, B2M, B3GALNT1, B3GALNT2, B3GALT4, B3GALT6, B3GAT2,
B3GAT3, B3GLCT, B3GNT2, B3GNT4, B3GNT5, B3GNT7, B3GNT8, B3GNT9, B4GALNT1, B4GALNT3, B4GALT1, B4GALT2, B4GALT3, B4GALT4, B4GALT5, B4GALT6, B4GALT7, B4GAT1, B9D1, B9D2, BAALC, BABAM1, BABAM2, BACE2, BACH1,
BACH2, BAD, BAG1, BAG2, BAG3, BAG4, BAG5, BAG6, BAHCC1, BAHD1, BAIAP2, BAIAP2L1, BAIAP3, BAK1, BAMBI, BANF1, BANK1, BANP, BAP1, BAP18, BARD1, BARHL1, BASP1, BATF, BATF2,
BATF3, BAX, BAZ1B, BAZ2A, BAZ2B, BBC3, BBIP1, BBLN, BBOF1, BBS1, BBS10, BBS12, BBS2, BBS4, BBS5, BBS7, BBS9, BBX, BCAM, BCAP29, BCAP31, BCAR1, BCAR3, BCAS2, BCAS3,
BCAS4, BCAT1, BCAT2, BCCIP, BCDIN3D, BCKDHA, BCKDHB, BCKDK, BCL10, BCL11A, BCL11B, BCL2, BCL2A1, BCL2L1, BCL2L10, BCL2L11, BCL2L12, BCL2L13, BCL2L2, BCL3, BCL6, BCL6B, BCL7A, BCL7B, BCL7C,
BCL9, BCL9L, BCLAF1, BCOR, BCORL1, BCR, BCS1L, BDH1, BDH2, BDNF, BDP1, BECN1, BEND3, BEND6, BEST1, BEST3, BET1, BET1L, BEX4, BFAR, BFSP1, BFSP2, BGLAP, BHLHA15, BHLHA9,
BHLHE22, BHLHE23, BHLHE40, BHLHE41, BICD1, BICD2, BICDL1, BICDL2, BICRA, BICRAL, BID, BIN1, BIN2, BIN3, BIRC2, BIRC3, BIRC5, BIRC6, BIRC7, BIVM, BIVM-ERCC5, BKGD, BLCAP, BLK, BLM,
BLMH, BLNK, BLOC1S1, BLOC1S2, BLOC1S3, BLOC1S4, BLOC1S5, BLOC1S5-TXNDC5, BLOC1S6, BLTP1, BLTP2, BLTP3A, BLTP3B, BLVRA, BLVRB, BLZF1, BMAL1, BMAL2, BMF, BMI1, BMP1, BMP2, BMP2K, BMP6, BMP7,
BMP8A, BMP8B, BMPR1A, BMPR1B, BMPR2, BMS1, BNC2, BNIP1, BNIP2, BNIP3, BNIP3L, BNIPL, BOD1, BOD1L1, BOLA1, BOLA3, BOLL, BOP1, BORA, BORCS5, BORCS7, BORCS7-ASMT, BORCS8, BPGM, BPHL,
BPNT1, BPNT2, BPTF, BRAF, BRAP, BRAT1, BRCA1, BRCA2, BRCC3, BRD1, BRD10, BRD2, BRD3, BRD3OS, BRD4, BRD7, BRD8, BRD9, BRF1, BRF2, BRI3, BRI3BP, BRINP2, BRIP1, BRIX1,
BRK1, BRME1, BRMS1, BRMS1L, BROX, BRPF1, BRPF3, BRSK1, BRSK2, BRWD1, BRWD3, BSCL2, BSDC1, BSG, BSN, BSND, BSPRY, BST2, BTAF1, BTBD1, BTBD10, BTBD18, BTBD19, BTBD2, BTBD3,
BTBD6, BTBD7, BTBD9, BTD, BTF3, BTF3L4, BTG1, BTG2, BTG3, BTK, BTLA, BTN2A2, BTNL8, BTNL9, BTRC, BUB1, BUB1B, BUB3, BUD13, BUD23, BUD31, BYSL, BZW1, BZW2, C10orf143,
C11orf24, C11orf42, C11orf52, C11orf65, C11orf68, C11orf71, C11orf91, C11orf96, C11orf97, C11orf98, C12orf42, C12orf43, C12orf57, C12orf60, C12orf76, C14orf119, C14orf93, C15orf40, C15orf61, C15orf62, C16orf46, C16orf54, C16orf86, C16orf90, C16orf95,
C17orf100, C17orf107, C17orf113, C17orf58, C17orf67, C17orf75, C18orf21, C18orf32, C18orf54, C19orf12, C19orf25, C19orf38, C19orf44, C19orf47, C19orf48P, C19orf53, C19orf73, C19orf81, C1D, C1GALT1C1, C1orf105, C1orf122, C1orf141, C1orf159, C1orf167,
C1orf174, C1orf21, C1orf216, C1orf226, C1orf232, C1orf35, C1orf50, C1orf52, C1orf53, C1orf56, C1orf74, C1QA, C1QBP, C1QC, C1QL1, C1QL3, C1QL4, C1QTNF1, C1QTNF12, C1QTNF6, C1RL, C2, C20orf204, C20orf96, C21orf58,
C21orf91, C22orf15, C22orf23, C22orf39, C22orf46P, C2CD2, C2CD2L, C2CD3, C2CD4A, C2CD4C, C2CD5, C2orf15, C2orf42, C2orf68, C2orf69, C2orf72, C2orf76, C2orf81, C2orf92, C3, C3orf18, C3orf38, C3orf62, C3orf70, C3orf80,
C3orf86P, C4BPB, C4orf33, C4orf36, C4orf46, C4orf54, C5AR1, C5orf15, C5orf22, C5orf24, C5orf34, C5orf47, C5orf52, C5orf63, C6orf120, C6orf136, C6orf47, C6orf52, C6orf62, C6orf89, C7orf25, C7orf57, C8G, C8orf33, C8orf44,
C8orf58, C8orf76, C8orf82, C8orf88, C9, C9orf40, C9orf43, C9orf72, C9orf78, C9orf85, CA1, CA11, CA12, CA13, CA14, CA2, CA3, CA5B, CA9, CAAP1, CAB39, CAB39L, CABIN1, CABLES1, CABLES2,
CABP1, CABP4, CABYR, CACFD1, CACHD1, CACNA1A, CACNA1D, CACNA1E, CACNA1F, CACNA1G, CACNA1H, CACNA1I, CACNA1S, CACNA2D3, CACNA2D4, CACNB1, CACNB3, CACNB4, CACNG1, CACNG5, CACTIN, CACUL1, CACYBP, CAD, CADM1,
CADM4, CADPS2, CAGE1, CALB2, CALCA, CALCB, CALCOCO1, CALCOCO2, CALCRL, CALD1, CALHM1, CALHM2, CALHM6, CALM1, CALM2, CALM3, CALR, CALR3, CALU, CALY, CAMK1, CAMK1D, CAMK1G, CAMK2D, CAMK2G,
CAMK2N1, CAMK2N2, CAMK4, CAMKK2, CAMKMT, CAMKV, CAMLG, CAMP, CAMSAP1, CAMSAP2, CAMSAP3, CAMTA1, CAMTA2, CAND1, CANT1, CANX, CAP1, CAPG, CAPN1, CAPN10, CAPN12, CAPN14, CAPN15, CAPN2, CAPN5,
CAPN7, CAPN8, CAPNS1, CAPRIN1, CAPRIN2, CAPS2, CAPZA1, CAPZA2, CAPZB, CARD10, CARD11, CARD19, CARD8, CARD9, CARF, CARHSP1, CARINH, CARM1, CARMIL1, CARMIL2, CARMIL3, CARNMT1, CARS1, CARS2, CASC3,
CASD1, CASK, CASKIN2, CASP12, CASP2, CASP3, CASP6, CASP7, CASP8, CASP9, CASR, CAST, CASTOR1, CASTOR2, CASTOR3P, CASZ1, CAT, CATSPERD, CATSPERE, CATSPERG, CATSPERQ, CAV1, CAVIN3, CBARP, CBFA2T2,
CBFA2T3, CBFB, CBL, CBLL1, CBLN1, CBLN2, CBLN3, CBR1, CBR4, CBX1, CBX2, CBX3, CBX4, CBX5, CBX6, CBX7, CBX8, CBY1, CBY2, CC2D1A, CC2D1B, CC2D2A, CC2D2B, CCAR1, CCAR2,
CCDC102A, CCDC102B, CCDC106, CCDC107, CCDC110, CCDC112, CCDC117, CCDC12, CCDC121, CCDC122, CCDC124, CCDC125, CCDC126, CCDC127, CCDC13, CCDC134, CCDC136, CCDC137, CCDC138, CCDC14, CCDC142, CCDC144A, CCDC146, CCDC148, CCDC149,
CCDC15, CCDC150, CCDC154, CCDC157, CCDC158, CCDC159, CCDC163, CCDC167, CCDC169, CCDC170, CCDC171, CCDC174, CCDC175, CCDC177, CCDC18, CCDC180, CCDC181, CCDC183, CCDC184, CCDC186, CCDC187, CCDC191, CCDC192, CCDC194, CCDC196,
CCDC198, CCDC22, CCDC24, CCDC25, CCDC28A, CCDC28A-AS1, CCDC28B, CCDC3, CCDC30, CCDC32, CCDC33, CCDC34, CCDC38, CCDC39, CCDC40, CCDC42, CCDC43, CCDC47, CCDC50, CCDC51, CCDC57, CCDC59, CCDC6, CCDC61, CCDC62,
CCDC66, CCDC69, CCDC7, CCDC71, CCDC71L, CCDC77, CCDC78, CCDC80, CCDC82, CCDC83, CCDC85A, CCDC85B, CCDC85C, CCDC86, CCDC87, CCDC88A, CCDC88B, CCDC88C, CCDC9, CCDC90B, CCDC91, CCDC92, CCDC93, CCDC97, CCER1,
CCHCR1, CCKBR, CCL1, CCL15, CCL15-CCL14, CCL17, CCL22, CCL25, CCL27, CCL28, CCL3, CCL3L1, CCL4, CCL4L1, CCL5, CCM2, CCN1, CCNA2, CCNB1, CCNB2, CCNB3, CCNC, CCND1, CCND2, CCND3,
CCNDBP1, CCNE1, CCNE2, CCNF, CCNG1, CCNG2, CCNH, CCNI, CCNI2, CCNJ, CCNJL, CCNK, CCNL1, CCNL2, CCNO, CCNP, CCNQ, CCNT1, CCNT2, CCNY, CCNYL1, CCP110, CCPG1, CCR1, CCR10,
CCR5, CCR6, CCR7, CCR8, CCR9, CCS, CCSAP, CCSER1, CCSER2, CCT2, CCT3, CCT4, CCT5, CCT6A, CCT6B, CCT7, CCT8, CD101, CD109, CD14, CD151, CD163L1, CD164, CD164L2, CD180,
CD19, CD1D, CD200, CD200R1, CD200R1L, CD22, CD226, CD24, CD244, CD248, CD27, CD274, CD28, CD2AP, CD2BP2, CD300A, CD300C, CD300LB, CD300LG, CD302, CD320, CD34, CD36, CD37, CD38,
CD3D, CD3G, CD40, CD44, CD46, CD47, CD48, CD52, CD53, CD55, CD58, CD59, CD6, CD63, CD68, CD69, CD7, CD70, CD72, CD74, CD79A, CD79B, CD80, CD81, CD82,
CD83, CD84, CD86, CD8A, CD93, CD96, CD99, CD99L2, CDADC1, CDAN1, CDC123, CDC14B, CDC16, CDC20, CDC20B, CDC25A, CDC25B, CDC25C, CDC26, CDC27, CDC34, CDC37, CDC37L1, CDC40, CDC42,
CDC42BPB, CDC42BPG, CDC42EP2, CDC42EP3, CDC42EP4, CDC42SE1, CDC42SE2, CDC45, CDC50A, CDC5L, CDC6, CDC7, CDC73, CDCA2, CDCA3, CDCA4, CDCA5, CDCA7, CDCA7L, CDCA8, CDH1, CDH15, CDH16, CDH17, CDH18,
CDH2, CDH23, CDH24, CDH3, CDHR1, CDHR2, CDHR3, CDIN1, CDIP1, CDIPT, CDK1, CDK10, CDK11A, CDK11B, CDK12, CDK13, CDK14, CDK16, CDK17, CDK18, CDK19, CDK2, CDK20, CDK2AP1, CDK2AP2,
CDK3, CDK4, CDK5, CDK5R1, CDK5R2, CDK5RAP1, CDK5RAP2, CDK5RAP3, CDK6, CDK7, CDK8, CDK9, CDKAL1, CDKL1, CDKL2, CDKL3, CDKL5, CDKN1A, CDKN1B, CDKN1C, CDKN2A, CDKN2AIP, CDKN2B, CDKN2C, CDKN2D,
CDKN3, CDNF, CDON, CDPF1, CDR2, CDR2L, CDS1, CDS2, CDT1, CDV3, CDYL, CDYL2, CEACAM1, CEACAM19, CEACAM21, CEACAM5, CEACAM7, CEBPA, CEBPB, CEBPD, CEBPE, CEBPG, CEBPZ, CEBPZOS, CECR2,
CELA2B, CELF1, CELF2, CELF5, CELF6, CELSR1, CELSR2, CELSR3, CEMIP, CEMIP2, CEMP1, CENATAC, CEND1, CENPA, CENPB, CENPBD1P, CENPC, CENPE, CENPF, CENPH, CENPI, CENPK, CENPL, CENPM, CENPN,
CENPO, CENPP, CENPQ, CENPS, CENPS-CORT, CENPT, CENPU, CENPV, CENPW, CENPX, CEP104, CEP112, CEP120, CEP126, CEP128, CEP131, CEP135, CEP152, CEP162, CEP164, CEP170, CEP170B, CEP19, CEP192, CEP20,
CEP250, CEP290, CEP295, CEP350, CEP41, CEP43, CEP44, CEP55, CEP57, CEP57L1, CEP63, CEP68, CEP70, CEP72, CEP76, CEP78, CEP83, CEP85, CEP85L, CEP89, CEP95, CEP97, CEPT1, CERCAM, CERK,
CERKL, CERS2, CERS4, CERS5, CERS6, CERT1, CES1, CES2, CES3, CES4A, CETN2, CETN3, CFAP107, CFAP119, CFAP126, CFAP157, CFAP184, CFAP20, CFAP206, CFAP20DC, CFAP210, CFAP251, CFAP263, CFAP276, CFAP298,
CFAP298-TCP10L, CFAP299, CFAP36, CFAP410, CFAP418, CFAP43, CFAP46, CFAP52, CFAP53, CFAP54, CFAP57, CFAP58, CFAP61, CFAP65, CFAP68, CFAP69, CFAP70, CFAP91, CFAP92, CFAP96, CFAP97, CFAP97D1, CFAP97D2, CFAP99, CFDP1,
CFHR4, CFL1, CFL2, CFLAR, CFP, CGAS, CGB2, CGB7, CGGBP1, CGN, CGREF1, CGRRF1, CHAC1, CHAC2, CHAF1A, CHAF1B, CHAMP1, CHAT, CHCHD1, CHCHD10, CHCHD2, CHCHD3, CHCHD4, CHCHD5, CHCHD6,
CHCHD7, CHCT1, CHD1, CHD1L, CHD2, CHD3, CHD4, CHD5, CHD6, CHD7, CHD8, CHD9, CHDH, CHEK1, CHEK2, CHERP, CHFR, CHI3L2, CHIC1, CHIC2, CHID1, CHIT1, CHKA, CHKB, CHKB-CPT1B,
CHL1, CHLSN, CHML, CHMP1A, CHMP1B, CHMP2A, CHMP2B, CHMP3, CHMP4A, CHMP4B, CHMP4C, CHMP5, CHMP6, CHMP7, CHN1, CHN2, CHORDC1, CHP1, CHPF, CHPF2, CHPT1, CHRAC1, CHRM1, CHRNA1, CHRNA4,
CHRNA5, CHRNA6, CHRNA7, CHRNB1, CHRNE, CHST10, CHST11, CHST12, CHST14, CHST15, CHST2, CHST3, CHST6, CHST7, CHSY1, CHSY3, CHTF18, CHTF8, CHTOP, CHUK, CHURC1, CHURC1-FNTB, CIAO1, CIAO2A, CIAO2B,
CIAO3, CIAPIN1, CIB1, CIB2, CIBAR1, CIC, CIDEA, CIDEB, CIITA, CILK1, CILP, CILP2, CIMAP1B, CIMAP1C, CIMAP3, CIMIP2C, CIMIP5, CIMIP6, CINP, CIP2A, CIPC, CIRBP, CIROZ, CIRSR, CISD1,
CISD2, CISD3, CISH, CIT, CITED2, CITED4, CIZ1, CKAP2, CKAP2L, CKAP4, CKAP5, CKB, CKLF, CKLF-CMTM1, CKS1B, CKS2, CLASP1, CLASP2, CLASRP, CLBA1, CLCC1, CLCN2, CLCN3, CLCN4, CLCN5,
CLCN6, CLCN7, CLCNKA, CLDN1, CLDN11, CLDN12, CLDN14, CLDN16, CLDN20, CLDN23, CLDN6, CLDN7, CLDND1, CLDND2, CLEC10A, CLEC16A, CLEC17A, CLEC19A, CLEC2D, CLEC2L, CLEC3B, CLEC7A, CLECL1, CLGN, CLHC1,
CLIC1, CLIC3, CLIC4, CLIC5, CLINT1, CLIP1, CLIP2, CLIP4, CLK1, CLK2, CLK3, CLK4, CLMB, CLN3, CLN5, CLN6, CLN8, CLNK, CLNS1A, CLOCK, CLP1, CLPB, CLPP, CLPSL2, CLPTM1,
CLPTM1L, CLPX, CLSPN, CLSTN1, CLSTN2, CLSTN3, CLTA, CLTB, CLTC, CLTCL1, CLU, CLUH, CLUL1, CLYBL, CMAS, CMBL, CMC1, CMC2, CMC4, CMIP, CMKLR1, CMPK1, CMPK2, CMSS1, CMTM2,
CMTM3, CMTM4, CMTM6, CMTM7, CMTR1, CMTR2, CNBD2, CNBP, CNDP2, CNEP1R1, CNGA1, CNGA4, CNIH1, CNIH2, CNIH3, CNIH4, CNKSR1, CNN2, CNN3, CNNM2, CNNM3, CNNM4, CNOT1, CNOT10, CNOT11,
CNOT12, CNOT2, CNOT3, CNOT4, CNOT6, CNOT6L, CNOT7, CNOT8, CNOT9, CNP, CNPPD1, CNPY2, CNPY3, CNPY4, CNR1, CNR2, CNST, CNTD1, CNTFR, CNTLN, CNTN1, CNTN2, CNTNAP1, CNTNAP2, CNTNAP4,
CNTRL, CNTROB, COA1, COA3, COA4, COA5, COA6, COA7, COA8, COASY, COCH, COG1, COG2, COG3, COG4, COG5, COG6, COG7, COG8, COIL, COL12A1, COL13A1, COL16A1, COL19A1, COL1A1,
COL20A1, COL22A1, COL27A1, COL2A1, COL4A2, COL4A3, COL4A4, COL4A6, COL6A1, COL6A3, COL7A1, COL8A2, COL9A2, COL9A3, COLEC11, COLGALT1, COMMD1, COMMD10, COMMD2, COMMD3, COMMD3-BMI1, COMMD4, COMMD5, COMMD6, COMMD7,
COMMD8, COMMD9, COMP, COMT, COMTD1, COP1, COPA, COPB1, COPB2, COPE, COPG1, COPG2, COPRS, COPS2, COPS3, COPS4, COPS5, COPS6, COPS7A, COPS7B, COPS8, COPS9, COPZ1, COPZ2, COQ10A,
COQ10B, COQ2, COQ3, COQ4, COQ5, COQ6, COQ7, COQ8A, COQ8B, COQ9, CORIN, CORO1A, CORO1B, CORO1C, CORO2A, CORO2B, CORO6, CORO7, CORO7-PAM16, COTL1, COX10, COX11, COX14, COX15, COX16,
COX17, COX18, COX19, COX20, COX4I1, COX4I2, COX5A, COX5B, COX6A1, COX6B1, COX6C, COX7A2, COX7A2L, COX7C, COX8A, COXFA4, COXFA4L2, COXFA4L3, CP, CPAMD8, CPAP, CPB1, CPD, CPE, CPEB2,
CPEB3, CPEB4, CPED1, CPLANE1, CPLANE2, CPLX1, CPM, CPNE1, CPNE2, CPNE3, CPNE5, CPNE6, CPNE7, CPNE8, CPNE9, CPO, CPOX, CPPED1, CPQ, CPS1, CPSF1, CPSF2, CPSF3, CPSF4, CPSF6,
CPSF7, CPT1B, CPT1C, CPT2, CPTP, CPVL, CR1, CR1L, CR2, CRABP2, CRACD, CRACDL, CRACR2A, CRACR2B, CRADD, CRAMP1, CRAT, CRB2, CRBN, CRCP, CREB1, CREB3, CREB3L2, CREB3L4, CREB5,
CREBBP, CREBL2, CREBRF, CREBZF, CREG1, CRELD1, CRELD2, CREM, CRIM1, CRIP1, CRIP2, CRIP3, CRIPAK, CRIPT, CRK, CRKL, CRLF1, CRLF2, CRLF3, CRLS1, CRNKL1, CROCC, CROT, CRPPA, CRTAP,
CRTC1, CRTC2, CRTC3, CRX, CRY1, CRY2, CRYBG1, CRYBG2, CRYBG3, CRYGN, CRYGS, CRYL1, CRYM, CRYZ, CS, CSAD, CSDE1, CSE1L, CSF1, CSF2RA, CSF2RB, CSF3, CSGALNACT1, CSGALNACT2, CSHL1,
CSK, CSKMT, CSMD3, CSNK1A1, CSNK1D, CSNK1E, CSNK1G1, CSNK1G2, CSNK1G3, CSNK2A1, CSNK2A2, CSNK2B, CSPP1, CSRNP1, CSRNP2, CSRP1, CSRP2, CST3, CST7, CST9, CSTB, CSTF1, CSTF2, CSTF2T, CSTF3,
CSTPP1, CT62, CTBP1, CTBP2, CTBS, CTC1, CTCF, CTCFL, CTDNEP1, CTDP1, CTDSP1, CTDSP2, CTDSPL, CTDSPL2, CTH, CTHRC1, CTLA4, CTNNA1, CTNNAL1, CTNNB1, CTNNBIP1, CTNNBL1, CTNND1, CTNS, CTPS1,
CTPS2, CTR9, CTRB1, CTRC, CTSA, CTSB, CTSC, CTSD, CTSF, CTSH, CTSO, CTSS, CTSV, CTSZ, CTTN, CTTNBP2, CTTNBP2NL, CTU1, CTU2, CTXN1, CTXN2, CUEDC1, CUEDC2, CUL1, CUL2,
CUL3, CUL4A, CUL4B, CUL5, CUL7, CUL9, CUTA, CUTC, CUX1, CWC15, CWC22, CWC25, CWC27, CWF19L1, CWF19L2, CX3CR1, CXADR, CXCL12, CXCL16, CXCR3, CXCR4, CXCR5, CXCR6, CXorf38, CXorf58,
CXXC1, CXXC4, CXXC5, CYB561, CYB561A3, CYB561D1, CYB561D2, CYB5A, CYB5B, CYB5D1, CYB5D2, CYB5R1, CYB5R2, CYB5R3, CYB5R4, CYB5R5, CYBA, CYBC1, CYC1, CYCS, CYFIP1, CYFIP2, CYLD, CYP1A1, CYP1B1,
CYP20A1, CYP26A1, CYP27B1, CYP2E1, CYP2R1, CYP2U1, CYP39A1, CYP3A4, CYP46A1, CYP4V2, CYP51A1, CYP7B1, CYREN, CYRIB, CYS1, CYSRT1, CYSTM1, CYTH1, CYTH2, CYTH3, CYTH4, CYTIP, CZIB, D2HGDH, DAAM1,
DAB1, DACT1, DACT3, DAD1, DAG1, DAGLA, DAGLB, DALRD3, DAND5, DAO, DAP, DAP3, DAPK1, DAPK2, DAPK3, DAPP1, DARS1, DARS2, DAW1, DAXX, DAZAP1, DAZAP2, DBF4, DBF4B, DBI,
DBN1, DBNDD1, DBNDD2, DBNL, DBP, DBR1, DBT, DCAF1, DCAF11, DCAF12, DCAF13, DCAF15, DCAF16, DCAF17, DCAF4, DCAF5, DCAF6, DCAF7, DCAF8, DCAF8L1, DCAKD, DCANP1, DCBLD2, DCDC2, DCDC2B,
DCK, DCLK1, DCLRE1A, DCLRE1B, DCLRE1C, DCP1A, DCP1B, DCP2, DCPH1, DCTD, DCTN1, DCTN2, DCTN4, DCTN5, DCTN6, DCTPP1, DCUN1D1, DCUN1D2, DCUN1D3, DCUN1D4, DCUN1D5, DCXR, DDA1, DDAH2, DDB1,
DDB2, DDHD1, DDHD2, DDI2, DDIAS, DDIT3, DDIT4, DDN, DDOST, DDR1, DDR2, DDRGK1, DDX1, DDX10, DDX11, DDX17, DDX18, DDX19A, DDX19B, DDX20, DDX21, DDX23, DDX24, DDX25, DDX27,
DDX28, DDX31, DDX39A, DDX39B, DDX3X, DDX41, DDX42, DDX46, DDX47, DDX49, DDX5, DDX50, DDX51, DDX52, DDX53, DDX54, DDX55, DDX56, DDX59, DDX6, DDX60, DDX60L, DEAF1, DECR1, DECR2,
DEDD, DEDD2, DEF6, DEF8, DEFB121, DEFB132, DEGS1, DEGS2, DEK, DELE1, DEMA1, DENND10, DENND11, DENND1A, DENND1B, DENND1C, DENND2A, DENND2B, DENND2C, DENND2D, DENND3, DENND4A, DENND4B, DENND4C, DENND5A,
DENND5B, DENND6A, DENND6B, DENR, DEPDC1, DEPDC1B, DEPDC4, DEPDC5, DEPDC7, DEPP1, DEPTOR, DERA, DERL1, DERL2, DERL3, DERPC, DESI1, DESI2, DET1, DEXI, DFFA, DFFB, DGAT1, DGAT2, DGAT2L6,
DGCR2, DGCR6L, DGCR8, DGKA, DGKD, DGKE, DGKG, DGKH, DGKI, DGKQ, DGKZ, DGLUCY, DGUOK, DHCR24, DHCR7, DHDDS, DHDH, DHFR, DHFR2, DHODH, DHPS, DHRS1, DHRS11, DHRS12, DHRS13,
DHRS3, DHRS4, DHRS4L2, DHRS7, DHRS7B, DHRS9, DHRSX, DHTKD1, DHX15, DHX16, DHX29, DHX30, DHX32, DHX33, DHX34, DHX35, DHX36, DHX37, DHX38, DHX40, DHX57, DHX58, DHX8, DHX9, DIABLO,
DIAPH1, DIAPH2, DIAPH3, DICER1, DIDO1, DIMT1, DIO1, DIO2, DIP2A, DIP2B, DIPK1A, DIPK2A, DIS3, DIS3L, DIS3L2, DISC1, DISP2, DISP3, DIXDC1, DKC1, DKFZp434P228, DKKL1, DLAT, DLC1, DLD,
DLEC1, DLEU1, DLEU7, DLG1, DLG2, DLG4, DLG5, DLGAP1, DLGAP2, DLGAP3, DLGAP4, DLGAP5, DLL1, DLL3, DLL4, DLST, DLX1, DLX2, DLX3, DLX4, DMAC1, DMAC2, DMAC2L, DMAP1, DMC1,
DMD, DMGDH, DMKN, DMP1, DMRT1, DMTF1, DMWD, DMXL1, DMXL2, DNA2, DNAAF1, DNAAF10, DNAAF11, DNAAF19, DNAAF2, DNAAF3, DNAAF4, DNAAF5, DNAAF6, DNAAF8, DNAAF9, DNAH10, DNAH14, DNAH17, DNAH2,
DNAH3, DNAH6, DNAH7, DNAH8, DNAI1, DNAI2, DNAI3, DNAI4, DNAI7, DNAJA1, DNAJA2, DNAJA3, DNAJA4, DNAJB1, DNAJB11, DNAJB12, DNAJB14, DNAJB2, DNAJB4, DNAJB5, DNAJB6, DNAJB9, DNAJC1, DNAJC10, DNAJC11,
DNAJC13, DNAJC14, DNAJC16, DNAJC17, DNAJC18, DNAJC19, DNAJC2, DNAJC21, DNAJC22, DNAJC24, DNAJC25, DNAJC25-GNG10, DNAJC27, DNAJC28, DNAJC3, DNAJC30, DNAJC4, DNAJC5, DNAJC6, DNAJC7, DNAJC8, DNAJC9, DNAL1, DNAL4, DNASE1,
DNASE1L1, DNASE1L2, DNASE1L3, DNASE2, DNLZ, DNM1, DNM1L, DNM2, DNM3, DNMBP, DNMT1, DNMT3A, DNMT3B, DNPEP, DNPH1, DNTTIP1, DNTTIP2, DOC2A, DOCK10, DOCK11, DOCK2, DOCK3, DOCK4, DOCK5, DOCK7,
DOCK8, DOCK9, DOHH, DOK1, DOK2, DOK3, DOK4, DOK7, DOLK, DOLPP1, DONSON, DOP1A, DOP1B, DORIP1, DOT1L, DPAGT1, DPCD, DPEP3, DPF1, DPF2, DPH1, DPH2, DPH3, DPH5, DPH6,
DPH7, DPM1, DPM2, DPM3, DPP3, DPP4, DPP6, DPP7, DPP8, DPP9, DPPA4, DPY19L1, DPY19L2, DPY19L3, DPY19L4, DPY30, DPYD, DPYSL2, DPYSL3, DPYSL4, DQX1, DR1, DRAM1, DRAM2, DRAP1,
DRC1, DRC10, DRC12, DRC2, DRC3, DRC4, DRC5, DRC7, DRC9, DRD1, DRG1, DRG2, DRGX, DROSHA, DSCAML1, DSCC1, DSE, DSG2, DSN1, DST, DSTN, DSTYK, DTD1, DTD2, DTHD1,
DTL, DTNB, DTNBP1, DTWD1, DTWD2, DTX1, DTX3L, DTX4, DTYMK, DUS1L, DUS2, DUS3L, DUS4L, DUSP1, DUSP10, DUSP11, DUSP12, DUSP13B, DUSP14, DUSP15, DUSP16, DUSP18, DUSP19, DUSP2, DUSP22,
DUSP23, DUSP28, DUSP3, DUSP4, DUSP5, DUSP6, DUSP7, DUSP8, DUSP9, DUT, DVL1, DVL2, DVL3, DXO, DYM, DYNC1H1, DYNC1I1, DYNC1I2, DYNC1LI1, DYNC1LI2, DYNC2H1, DYNC2I1, DYNC2I2, DYNC2LI1, DYNLL1,
DYNLL2, DYNLRB1, DYNLRB2, DYNLT1, DYNLT2, DYNLT2B, DYNLT3, DYNLT4, DYRK1A, DYRK1B, DYRK3, DYRK4, DZANK1, DZIP3, E2F1, E2F2, E2F3, E2F4, E2F5, E2F6, E2F7, E2F8, E4F1, EAF1, EAF2,
EAPP, EARS2, EBAG9, EBF1, EBF4, EBI3, EBNA1BP2, EBP, EBPL, ECD, ECE1, ECE2, ECH1, ECHDC1, ECHDC2, ECHDC3, ECHS1, ECI1, ECI2, ECPAS, ECSIT, ECT2, EDA2R, EDARADD, EDC3,
EDC4, EDDM3B, EDEM1, EDEM2, EDEM3, EDF1, EDN1, EDN2, EDRF1, EEA1, EED, EEF1A1, EEF1A2, EEF1AKMT1, EEF1AKMT2, EEF1AKMT3, EEF1AKMT4, EEF1AKMT4-ECE2, EEF1B2, EEF1D, EEF1E1, EEF1E1-BLOC1S5, EEF1G, EEF2, EEF2K,
EEF2KMT, EEFSEC, EEIG1, EEIG2, EEPD1, EFCAB10, EFCAB11, EFCAB12, EFCAB13, EFCAB14, EFCAB3, EFCAB5, EFCAB6, EFCAB7, EFCC1, EFEMP2, EFHB, EFHC1, EFHD1, EFHD2, EFL1, EFNA1, EFNA3, EFNA4, EFNA5
